Phenotype: decreased stress granule assembly during cellular response to heat
Species: Schizosaccharomyces pombe
Database: PomBase single-locus phenotype annotations
Description: A cellular process phenotype observed in the vegetative growth phase of the life cycle in which stress granule assembly occurs to a lower extent than normal during a cellular response to heat.
Identifier: FYPO:0007322
Synonyms: decreased cytoplasmic stress granule assembly during cellular response to heat; decreased stress granule assembly during cellular response to heat during vegetative growth; decreased stress granule assembly during cellular response to heat stress; decreased stress granule formation during cellular response to heat; reduced stress granule assembly during cellular response to heat
Parent terms: is a decreased stress granule assembly during vegetative growth

Genes whose perturbation gives this phenotype (5):
- ago1 (argonaute): ago1delta (deletion, microscopy) PMID:40063661
- clr4 (histone lysine H3-K9 methyltransferase (Suv39) Clr4): clr4delta (deletion, microscopy) PMID:40063661
- cpn1 (caprin): cpn1-R6A (amino_acid_mutation, Not assayed or wild type, microscopy) PMID:40063661; cpn1delta (deletion, microscopy) PMID:40063661
- nxt3 (ubiquitin protease cofactor Nxt3): nxt3delta (deletion, microscopy) PMID:40063661
- rik1 (CLRC ubiquitin ligase complex WD repeat protein Rik1): rik1delta (deletion, microscopy) PMID:40063661
